Organism: Mus musculus
Source: miEAA, NPInter mature

microRNAs (2):
mmu-miR-652-3p, mmu-miR-758-3p

microRNA set: Gm11607
